# 18535662-TableS2a

Organism: Homo sapiens
Source: Harmonizome dataset GeneSigDB Published Gene Signatures
Set type: PubMedID
Association: gene-PubMedID associations by PubMedID of publication reporting gene signature
Measurement: association by data aggregation

Genes (956):
EXOC8, ACADSB, LTAP1, ZNF608, MFAP1, NQO2, LAMTOR2, OSER1, COPZ1, PHOSPHO2, COX7A2L, MAT2A, GSTA4, SNAPIN, ITGA1, FZD7, LIMCH1, FHL1, NDRG1, CAMK2G, LPAR1, TRIM8, LAMP2, MAPK8IP3, FLT1,
LMAN1, STX4, AMZ2, PGM3, USE1, TMEM106B, DYNLT3, IL18, CD302, CAST, SRP9, SUMF2, SPTBN1, LSM14A, DDIT3, MKRN2OS, SDHA, LUC7L2, SYPL1, TRAF4, SDC1, MLLT3, SGCE, OLFML3, EXTL2,
VAMP7, MYD88, PITX2, ATP6V1C1, PCSK6, RAC1, DDR2, PRR3, ASB3, TMEM128, TMEM45A, ECM1, RAP1B, H2BC27P, MSX2, ASGR1, SLC30A7, RASEF, CLINT1, BCL2L2, RAB9A, RAB27B, NAPA, TMEM42, COL3A1,
ACTC1, TBC1D2B, ARHGEF10, DCTN2, SLC2A3, ZNF274, NAGA, NRP2, TANK, LAMA4, SPG21, NR4A2, XPC, DNAJB9, SUGCT, LMNA, STOX2, BTK, SMN1, YIPF3, EXOC4, RNF19A, BLOC1S6, ARCN1, SURF2,
PIGB, YWHAE, RBL2, CIAO1, COL11A1, PCMTD2, ANXA2, ETFDH, APPL2, REPS1, SPAG9, SUSD6, TMEM86A, RAB5A, OSBPL2, ATF5, RDH5, POFUT2, ATP11A, GPC1, PLAGL1, PCK2, MACF1, ADAM15, GABARAPL1,
AMOTL1, TPD52L2, RALGDS, DENND5B, MEGF9, UGGT2, SORBS1, PHLDB1, SEBOX, COL1A1, C12orf57, SLC25A46, C7orf25, STEEP1, LMO7, MAP2K5, GLT8D1, COL8A1, NFE2L1, NPR3, BSG, FASTK, HEXA, FERRY3, ATG9A,
LYRM1, PIAS1, NKD2, MCOLN1, WDFY3, SEC23A, RPSA, DPY19L1, TCF7L1, RARG, ERGIC2, CDK5, CLIP1, SVEP1, PYGM, SERPINE1, NT5M, APP, DGCR2, CYP4F12, OSR2, HSPA13, SMURF2, CTBP2, PDSS1,
SYTL2, DNAI1, OSTF1, UQCRH, PPM1B, GLMP, ATP9A, ASPM, COL1A2, MAP4K5, PLPP3, COL4A1, CLIP3, ARFIP2, DMAC2, B3GNT1, PAK2, SNX15, PRKCZ, PCSK2, EPDR1, POLR3H, CR1L, RPS6KC1, NSUN4,
SFT2D2, SLC66A2, FKBP14, HCFC2, SBNO2, DAB2, CYB5R1, CIMIP2B, TES, PDP1, ZNF503, DEGS1, PRKCSH, AGTRAP, PLS3, SURF4, BECN1, CORO1B, HLA-A, ACOX1, TMEM59, WASHC5, CDC42EP4, GNAQ, CDH2,
UBC, TRIO, TCN2, NCKAP1, LRTOMT, P4HA1, MYL12B, KLC4, EFR3A, ABHD16A, COL22A1, NKX2-5, TTC39C, CDO1, CBR3, ERGIC3, LIFR, EVI5, FOXJ2, TRDMT1, CFAP410, ARL1, TJP1, MAOA, NDUFA3,
STAM, ESYT1, TMEM38B, SFRP4, CDKN2AIP, PLPBP, LGALS7, MPZL1, COL16A1, RCN3, LYN, INPP5K, CHD9, SNRPD1, CREM, ODR4, ASPN, RILPL2, ANXA4, ANKRD12, NR1D2, PPFIBP1, LHFPL6, BAIAP2, PSMD8,
HARBI1, PLA2G15, HTATIP2, PLSCR2, COL5A1, PPT1, STX7, RNF13, BGLAP, SGPL1, BOC, CRMP1, MGP, SARS1, SPP1, OBSL1, YPEL2, XPNPEP1, LAPTM4B, IER2, UBE2Q1, SMAD2, BIRC3, BGN, KDM7A,
CADM1, FHL2, MUSTN1, RMND5A, CRNKL1, BID, COG8, HEXB, PSAP, ALDH6A1, PTGS1, NKIRAS2, MEST, FBXL17, CAPN6, HSD17B4, PPP1R15A, NBL1, DERL1, GMPPB, NCAPG2, COLEC12, IGFBP4, EXTL3, POLA1,
TSPAN9, KPNA3, CD24, FABP3, UBB, DPYSL4, SPPL2A, RPAP2, PLAC1, WDFY1, GHITM, MBOAT2, TAGLN3, ATP6V0E2, KDELR2, GHRL, ITGB1, KAT2B, GLB1, MEF2D, PPP3CA, LEPROTL1, TGFBR2, NUPR1, BMP2,
MSX1, RNF25, FGFR1OP2, NMU, NBR1, PLIN3, RACK1, MYBPHL, NAALAD2, TULP4, SERF2, GPALPP1, CACNA1B, CNNM2, POGK, AP3D1, ZNF707, PFN2, EIF5A2, AOPEP, LZTR1, PDXDC1, RPLP0, DDB2, MAVS,
TMEFF2, MED17, UROS, DDX24, DNAL1, IRS1, SERPINF1, BMP2K, BEX2, MTERF4, FOXN3, NPNT, TMEM117, CSAD, RRP7A, SH3D19, EMP2, ERBB2, ATG10, STT3A, TFPT, PGM2, MXRA8, IMPA1, IGF2,
CTPS1, IQCK, CAPN7, SLC44A1, DPYSL3, PABPC4, PSMA5, SLC40A1, FDFT1, SUGP1, ECHDC1, AUH, FAHD2A, CALM1, ANXA6, PDGFRL, KLHL5, LEMD2, CREB3L2, TIMP2, FAM199X, UBA3, TCEANC2, C1QTNF12, GOLT1B,
ELL, FXR1, TEAD1, TRAPPC10, PCDHGA11, CRTAP, TEX264, ASCC2, LRRC28, MED13L, GBP2, DNAJC18, WIPF1, PLEKHB2, PDCD4, PRSS53, SCOC, EPHA4, HSPB7, PTH1R, IP6K1, RIMOC1, RERG, GATA1, RELN,
TMBIM1, FCGRT, CLDN7, KBTBD4, RNF112, EFEMP2, LOC100129361, ABTB1, ARFGAP3, MEIS3, PRRG2, IRF3, MAST3, LRPAP1, ARF4, ATF4, C9orf78, PTER, USB1, TBC1D15, YPEL1, POSTN, NAP1L2, CLU, SSH1,
ASAH1, AP3M2, CBFA2T2, LONP2, EZH1, COPRS, CXCL12, SDC2, DHRS4, STK3, GOLGA2, TMC6, CRLF2, CTSL, SIPA1L1, MFNG, RYBP, SEMA3C, FAM3C, SLC39A13, PICK1, MPV17, MYH6, RASA3, CLN8,
FRYL, TBC1D20, ATP6V1H, SLC39A7, SPTAN1, TMEM132A, YIPF5, CCT5, AHR, PLD1, S1PR1, ATXN10, JUP, COL6A1, TOR1AIP2, KLC1, RHOC, POR, GRN, NVL, CDKN1A, CAT, TMEM50A, PISD, OAT,
DLG1, C6orf89, TRIB3, MSRB3, DPP7, SPART, TRAM1, SMAD6, OGT, WSB2, ISCA1, PGGHG, FUNDC1, AGA, GM2A, CDK11B, COL11A2, ITGB5, PTTG1IP, SLC25A19, MMP2, KIF2A, TRIM68, GLRX, H1-2,
IL10RB, RBM18, ERN1, DHX40, FECH, WWP2, LDHB, RAB3A, CDK5RAP3, CASK, FLOT1, PDGFRB, ISG20, SLC30A9, KLHL28, RNF41, ACP2, CNPPD1, TXNIP, SEC24D, CNOT8, ADCY3, ATP1B3, ZNRD2, RNF141,
MFAP3, SRPX2, NPC2, PRICKLE1, NCOA2, PHYHD1, P4HA2, SYP, PLXDC2, CD82, ERLIN2, GSTZ1, RAD17, MAPKAP1, PEX11B, PHLDB2, UBFD1, ADD3, TAOK1, NR3C1, PLTP, TXNDC12, FBXO34, SPATA13, EHBP1L1,
COL18A1, PEF1, NMD3, UNKL, STAU1, COL6A3, ARHGEF25, DNAJB3P, TBC1D23, RHOQ, ARHGEF40, DDHD1, CYBC1, KANK2, TMEM119, SPARC, SEPTIN8, PPM1L, FN1, MMP11, CYP4B1, YIPF6, DNAJA2, FBXO38, EDEM1,
WDR81, DNAJC5, VLDLR, TMEM100, CHKB, CHPF2, MAP1LC3B, SIAH2, TMEM177, PLD3, LIMK1, TALDO1, CTSA, RAB7A, COL4A2, RDX, CAMK2D, ACTR3, CNOT12, PDHB, ZDHHC20, MMP16, SUCLA2, AP2A2, COL6A2,
TSPAN7, LMBRD1, SLC25A11, POT1, VPS18, VPS41, MARCHF8, KRAS, RHOA, RPS8, SLC35A1, ERC1, IKBKG, SLC71A2, R3HCC1, FLNC, NRBP2, CTSZ, SMG6, UCKL1, PRKAG1, F3, SYNJ2, GDI2, THBS1,
DEDD, FAAP100, CEPT1, NAV3, RB1, SERINC3, CSNK1G2, ICMT, GPSM1, KLHL24, PYGB, TRIM47, C5orf15, EMC3, CYB561A3, TOM1L1, ZC2HC1A, CACUL1, ACSL1, DNAJB5, ARHGDIB, CD200, VEGFA, CTNNB1, AGRN,
VWA5A, ISLR, SPRY4, BCAP31, DDOST, SMIM12, ELAVL1, SERPINE2, MED13, PACS1, LPP, NT5E, GALNT4, GRINA, PPIB, ALCAM, CHID1, MINDY3, C1orf21, CTSD, SLC43A2, GRPEL2, ABLIM2, RNF115, GNL2,
TRAPPC12, C1R, WWTR1, SERPINH1, CDH13, SLC35F6, FAM204A, DYNC2I2, PDIA5, COL5A2, ACTB, AGFG2, DBN1, PPP1R21, C1QTNF3, GFUS, PTGIS, ATG12, LIPA, NAGLU, BNIP3L, SARAF, CYB5D1, ZNF76, PPP3CC,
OCIAD2, ATRN, UBTD1, MGST2, SNX2, ARSA, CIAO3, ABCG2, PLBD2, MAP3K2, IDH1, RARA, PYCR1, WFS1, CCND2, LAPTM4A, NPC1, EPRS1, PITPNC1, PIAS4, ILF3, SLC9A1, VIRMA, ZBTB17, APLP2,
MAP2K6, GFM2, NFATC4, SH3BP5L, TNNI3, SH3KBP1, RORA, DOCK8, GMNN, SMPDL3A, OSTM1, ATRNL1, PLCD1, PLA2G4A, CALCOCO1, FERMT2, TEF, MAN2A1, PDK2, RCN1, SSR2, METTL21A, RABGAP1, TOM1L2, CCDC80,
DLK1, LAMB1, CREB3, F13B, CGREF1, CACNA1G, TMEM64, PXYLP1, JCAD, ARRDC3, PBX3, ATP6V1A, MYH7B, SCARB2, TNFRSF19, TMEM9, IGF2R, VPS26C, NID1, RRBP1, PEA15, PBXIP1, SAR1A, MME, SNAP23,
HBP1, PCDH7, RUNX1T1, PRUNE2, CFH, VPS11, POGLUT3, NETO2, AKAP11, FAM117A, ARPC5, CTSB, ETV5, YJU2B, PPOX, CEP15, TGFBR3, TMEM184B, SRP19, TFCP2, CRISPLD2, EFHD2, CNTD1, CDH11, ACTA2,
APTX, FKBP10, MAGED1, IFT122, CTNNA1, API5, MGMT, GNAS, CD164, SPSB2, GPCPD1, TSC22D1, COL2A1, RASA2, TWF1, GPM6B, CLK4, LRRC57, ERP44, RNF121, NUCB1, CNN2, GNPDA1, VCL, PUF60,
STX17, ZNF25, ELN, CRIPTO, OS9, NUCB2, PTPN13, TOMM40, ACO2, AAMDC, PDCD6, NFE2L2, LRP1, BLZF1, RXRB, TMED3, ATF6, FGFR1, CAPG, ALG12, STX2, TSPAN12, CMC1, ENTPD4, TPP1,
PLXNB2, IL2, NCALD, LIN52, WWC2, ENTPD3, TK2, CNIH1, LITAF, SIL1, NISCH, TSG101, OSBPL7, YIF1A, JAK2, TRAFD1, MYO1B, CDC50A, BACH1, IKBIP, PLIN2, UBR5, GGH, FBXO3, WIPI1,
ANXA5, PENK, M6PR, ANGPT2, MMP14, GSN, ATP6V0A1, ALDH3A2, RBMS3, CLIC4, RETREG1, NPTN, RTL8A, CLK1, ELK3, SDF4, ZSWIM8, UBE2D2, PCGF5, TOM1, RAPGEF4, CUL7, FNDC3A, ATP6V0C, CDC42EP1,
DCXR, GLCE, RBM14, CUX1, RNF111, RGCC

Study: PMID:18535662
Link: http://genesigdb.org/genesigdb/signaturedetail.jsp?signatureId=18535662-TableS2a
